intracellular protein localization
Homo sapiens, Gene Ontology annotations

Any process in which a protein is transported to, or maintained in, a specific location.

Identifier: GO:0008104
Synonyms: cellular protein localisation; cellular protein localization; protein localisation
Parent terms: is a macromolecule localization
Child terms with annotated genes: intracellular protein transport (497); protein transport (715); protein import into peroxisome matrix, docking (5); protein localization to organelle (654); protein localization to cell surface (27); protein localization to phagophore assembly site (16); protein localization to myelin sheath abaxonal region (1); apical protein localization (11); maintenance of protein location (49); protein insertion into membrane (60); protein localization to somatodendritic compartment (1); protein localization to membrane (292); protein localization to cell division site (2); protein localization involved in establishment of planar polarity (1); protein localization to axon (8); protein localization to cell junction (87); protein localization to cell leading edge (3); protein localization to cytosolic proteasome complex (1); protein localization to perinuclear region of cytoplasm (9); protein localization to cell periphery (217)
Aspect: biological process
Further genes annotated only to more specific terms: 1321
Evidence codes: IBA biological aspect of ancestor; IC inferred by curator; IDA direct assay; IEA electronic annotation; IGI genetic interaction; IMP mutant phenotype; ISS sequence or structural similarity; NAS non-traceable author statement; TAS traceable author statement

Genes annotated directly (60):
- SPTSSA (serine palmitoyltransferase small subunit A): involved in, IDA PMID:23510452
- PHYHIP (phytanoyl-CoA 2-hydroxylase interacting protein): involved in, IDA (has input DYRK1A; has end location cytoplasm) PMID:15694837
- VPS13A (vacuolar protein sorting 13 homolog A): involved in, NAS PMID:11381254
- CBY1 (chibby 1, beta catenin antagonist): involved in, IMP PMID:15194699
- PRPF19 (pre-mRNA processing factor 19): involved in, IMP PMID:18263876
- RRAGB (Ras related GTP binding B): involved in, IMP PMID:20381137
- MAPRE3 (microtubule associated protein RP/EB family member 3): involved in, TAS (has target end location microtubule plus-end) PMID:26323690
- TP53 (tumor protein p53): involved in, IDA PMID:15340061; IDA PMID:16507995
- PRR12 (proline rich 12): involved in, IMP PMID:39742660
- RAB35 (RAB35, member RAS oncogene family): involved in, IMP PMID:16950109
- AP4B1 (adaptor related protein complex 4 subunit beta 1): involved in, IC PMID:10066790; IEA
- LAMTOR1 (late endosomal/lysosomal adaptor, MAPK and MTOR activator 1): involved in, IMP PMID:20381137; IEA
- RRAGA (Ras related GTP binding A): involved in, IMP PMID:20381137
- AXIN2 (axin 2): involved in, IDA PMID:17072303
- LMNA (lamin A/C): involved in, IMP (has input LMNA; has input LMNA) PMID:27534416
- HAP1 (huntingtin associated protein 1): involved in, IMP PMID:18922795
- AP4S1 (adaptor related protein complex 4 subunit sigma 1): involved in, IC PMID:10066790
- MGAT3 (beta-1,4-mannosyl-glycoprotein 4-beta-N-acetylglucosaminyltransferase): involved in, IMP PMID:19403558
- CEP250 (centrosomal protein 250): involved in, IMP PMID:18851962; IMP (has input KIF2A; has end location centriole) PMID:23213374; IMP (has input DCTN1; has end location centriole) PMID:23213374; IMP (has input CEP170; has end location centriole) PMID:23213374; 1 more
- ESAM (endothelial cell adhesion molecule): involved in, IDA (has input MAGI1; has target end location cell-cell junction) PMID:20298433
- MAPRE1 (microtubule associated protein RP/EB family member 1): involved in, TAS (has target end location microtubule plus-end) PMID:26323690
- RAP2A (RAP2A, member of RAS oncogene family): involved in, IDA PMID:15342639
- CCDC120 (coiled-coil domain containing 120): involved in, IMP (has input CEP170; has end location centriolar subdistal appendage) PMID:28422092; IMP (has input NIN; has end location centriolar subdistal appendage) PMID:28422092
- AKAIN1 (A-kinase anchor inhibitor 1): involved in, IDA PMID:25653177
- AKAP10 (A-kinase anchoring protein 10): involved in, TAS PMID:9326583; IBA
- GJA1 (gap junction protein alpha 1): involved in, IMP (occurs in luminal layer of epithelium) PMID:30992345
- DDX42 (DEAD-box helicase 42): involved in, IDA PMID:19377511
- CROCC (ciliary rootlet coiled-coil, rootletin): involved in, IMP PMID:18086858
- CUTA (cutA divalent cation tolerance homolog): involved in, IDA PMID:10800960; IEA
- BIN3 (bridging integrator 3): involved in, IMP PMID:11274158
- ITSN1 (intersectin 1): involved in, IMP PMID:29887380
- NIPBL (NIPBL cohesin loading factor): involved in, IMP PMID:17468178
- CAV3 (caveolin 3): involved in, ISS (occurs in cardiac muscle cell)
- ERCC3 (ERCC excision repair 3, TFIIH core complex helicase subunit): involved in, IMP PMID:17509950
- FOXJ1 (forkhead box J1): involved in, IMP PMID:31630787
- IST1 (IST1 factor associated with ESCRT-III): involved in, IMP (has input SPART) PMID:20719964; IBA
- AP4E1 (adaptor related protein complex 4 subunit epsilon 1): involved in, IC PMID:10066790; IEA
- GGA1 (golgi associated, gamma adaptin ear containing, ARF binding protein 1): involved in, IDA PMID:15886016
- TNS4 (tensin 4): involved in, IDA PMID:17190795
- ANK2 (ankyrin 2): involved in, IGI with UniProtKB:Q8C8R3 (has input UniProtKB:Q62261; occurs in cardiac muscle tissue) PMID:15262991; IGI with UniProtKB:Q8C8R3 (occurs in cardiac muscle cell) PMID:17242276
- LAMTOR3 (late endosomal/lysosomal adaptor, MAPK and MTOR activator 3): involved in, IMP PMID:20381137
- ULK1 (unc-51 like autophagy activating kinase 1): involved in, IMP PMID:16940348
- USP9X (ubiquitin specific peptidase 9 X-linked): involved in, TAS
- DUOXA2 (dual oxidase maturation factor 2): involved in, IGI with DUOX2 PMID:16651268; IGI with DUOX2 PMID:19339556; IGI with DUOX2 PMID:22814254; IGI with DUOX1 PMID:22814254
- CRACR2A (calcium release activated channel regulator 2A): involved in, IMP (part of endoplasmic reticulum-plasma membrane contact site; has input ORAI1; has input STIM1) PMID:20418871
- NR0B1 (nuclear receptor subfamily 0 group B member 1): involved in, IDA PMID:11875111
- WNT5A (Wnt family member 5A): involved in, IDA PMID:19177143
- LAMTOR2 (late endosomal/lysosomal adaptor, MAPK and MTOR activator 2): involved in, IMP PMID:20381137
- STK11IP (serine/threonine kinase 11 interacting protein): involved in, IDA PMID:11741830; IBA
- CCDC68 (coiled-coil domain containing 68): involved in, IMP (has input CEP170; has end location centriolar subdistal appendage) PMID:28422092
- DMD (dystrophin): involved in, IMP (occurs in sarcolemma; occurs in skeletal muscle tissue; has input NOS1) PMID:7545544; IEA
- NIN (ninein): involved in, IMP (has input KIF2A; has end location centriolar subdistal appendage) PMID:23213374; IMP (has input DCTN1; has end location centriolar subdistal appendage) PMID:23213374; IMP (has input CEP170; has end location centriolar subdistal appendage) PMID:23213374
- AKAP7 (A-kinase anchoring protein 7): involved in, IC PMID:9545239
- NPM1 (nucleophosmin 1): involved in, IDA PMID:18420587
- ODF2 (outer dense fiber of sperm tails 2): involved in, IMP (has input CEP128; has end location centriolar subdistal appendage) PMID:23213374; IMP (has input CNTRL; has end location centriolar subdistal appendage) PMID:23213374; IMP (has input CCDC120; has end location centriolar subdistal appendage) PMID:28422092
- DUOXA1 (dual oxidase maturation factor 1): involved in, IGI with DUOX1 PMID:19339556; IGI with DUOX2 PMID:22814254; IGI with DUOX1 PMID:22814254
- CEP128 (centrosomal protein 128): involved in, IMP (has input CNTRL; has end location centriolar subdistal appendage) PMID:23213374
- CDAN1 (codanin 1): acts upstream of or within, IMP PMID:21364188
- LRRK2 (leucine rich repeat kinase 2): involved in, ISS (has input UniProtKB:P05132; occurs in dendrite; has input UniProtKB:P31324; occurs in dendrite); IEA
- SQSTM1 (sequestosome 1): involved in, TAS PMID:8650207

Genes annotated directly: involved in, IEA (12):
VPS54, PIKFYVE, FBN1, TESPA1, ARFIP2, ARFIP1, PLEC, BBS1, CPE, RAB13, KIF3A, C2CD5

Genes annotated directly: involved in, ISS; IEA (6):
AP4M1 CACNG3 DOC2B GRID2 MYO6 MYO7A

Genes annotated directly: involved in, IBA (33):
CASK, YWHAE, YWHAZ, SEPTIN3, SEPTIN7, YWHAQ, SEPTIN5, PARD3, SEPTIN11, YWHAB, HEATR5A, SEPTIN4, NPHP1, PARD3B, AKAP3, SEPTIN14, SEPTIN12, AKAP11, SEPTIN6, HEATR5B, EXOC8, SEPTIN2, YWHAH, AKAP4, SFN,
YWHAG, BBS7, ODR4, SEPTIN8, SEPTIN9, SEPTIN1, SEPTIN10, AMN

Genes annotated directly: involved in, ISS (9):
XIRP1 TSC2 CAV1 AHI1 RRAGD CPLANE2 RRAGC BBS2 DRD2
